Gene list: PMC3766266-1476-4598-12-70-S2.xlsx-Wang 23 down-Gene ID
Species: Homo sapiens
Database: Enrichr library Rummagene signatures
Study: PMC3766266
Set type: gene sets mined from supplementary tables of open-access papers
Resource: https://rummagene.com/

Labelled down (960):
ABCA8 ABCC3 ABLIM3 ACADS ACADVL ACHE ACOT7 ACP2 ACTL6B ACVR2A ACYP2 ADAM19 ADAMDEC1 ADARB1 ADCY1 ADGRB2 ADGRG6 ADH1A ADH1B ADH1C ADRB2 AFF1 AHDC1 AHNAK AHNAK2
AHR AIF1 AKAP6 AKR7A2 AKR7A3 AKR7L ALCAM ALDH1A1 ALDH3A2 ALDH4A1 ALDOC ALOX15B ALOX5AP AMIGO2 AMPD2 ANK3 ANKRD6 ANXA2 ANXA2P2 ANXA4 ANXA6 ANXA7 AOAH AOC3 AP2A2
AP2B1 APBA2 APBB1 APBB3 APC APC2 APLP1 APOC1 APOE APPBP2 AQP1 ARF3 ARF5 ARHGAP1 ARHGAP12 ARHGAP22 ARHGDIB ARHGEF11 ARHGEF6 ARID5B ARL2BP ARL3 ARPP19 ASIC1 ASIC2
ASTN1 ATF2 ATP1A1 ATP1A2 ATP1B1 ATP2A3 ATP2B4 ATP6V0A1 ATP6V0B ATP6V0C ATP6V0D1 ATP6V0E1 ATP6V0E2 ATP6V1B2 ATP6V1C1 ATP6V1G2 ATP8A1 ATP9A ATXN1 AUH AVIL B2M B3GALT4 BAZ2B BBS9
BCAR3 BCL6 BEAN1 BICD2 BICRAL BIRC3 BLCAP BLVRB BMPR1B BRINP2 BRINP3 BSCL2 BST1 BST2 BTBD3 BTBD8 BTG2 C1QB C1S C7 CACNB1 CACNB3 CACNG3 CADM1 CALB1
CALCOCO2 CAMK2B CAMTA1 CAMTA2 CAP1 CAP2 CAPG CAPN1 CAPNS1 CAPZA2 CAPZB CARTPT CASP1 CASP4 CASP5 CASP8 CASP9 CAST CBFA2T2 CBX7 CCL19 CCL2 CCNA1 CCND1 CCND2
CCPG1 CCR7 CCSER2 CD14 CD160 CD164 CD1D CD2 CD27 CD302 CD37 CD3D CD44 CD47 CD48 CD52 CD53 CD68 CD69 CD74 CD81 CD8A CD9 CDC42 CDC42EP4
CDH22 CDH4 CDH6 CDK11A CDK11B CDKN1A CDKN1C CDKN2C CDKN2D CEBPA CEBPD CELF2 CELSR2 CERS6 CFLAR CHD5 CHGB CHN2 CHRNA3 CHST1 CIC CLASP1 CLCN6 CLEC3B CLIC1
CLIP1 CLIP2 CLIP3 CLK3 CLMN CLPTM1 CLSTN1 CLSTN3 CLTB CLU CMTR1 CNOT4 CNR1 CNTFR CNTN1 CNTNAP2 COL15A1 CORO1A CORO2A CORO2B COX7A1 CPEB3 CPQ CPVL CRAT
CREBL2 CRIP2 CRTC1 CRYAB CSDC2 CSF1R CSNK1D CSPG5 CSRNP2 CSRP1 CSTA CTIF CTNNBIP1 CTNND2 CTSH CUL1 CYB5R1 CYB5R3 CYBB CYLD CYTH1 DAB2 DAPK1 DBH DCLK1
DDC DEPP1 DGCR2 DGKA DHRS3 DLC1 DLG5 DMTN DNAJB2 DNAJB6 DNAJC16 DNAJC8 DNASE1L3 DNM1 DNM3 DOCK2 DOCK3 DOCK4 DOP1A DPP6 DPYD DPYSL3 DST DUSP1 DUSP14
DUSP3 DYNC1I1 DYNC1I2 DYNLT3 ECE1 ECH1 EFCAB14 EFNA5 EFNB3 EFR3A EIF4G3 ELAVL4 ELN EMC1 EML2 ENO2 ENTPD3 ENTPD4 EPB41L1 EPB41L3 EPHA4 EPHA5 EPHB3 EPHB6 EPHX2
EPN2 EPS15 EPS8 ERC1 ERI3 ESYT1 ETS2 EVI2B EXOSC10 FAAH FADS3 FAIM2 FAM114A1 FAM131B FBLN5 FBXL2 FCER1G FCGRT FGL2 FIG4 FKBP1B FKBP9 FLII FLOT1 FLOT2
FMNL1 FMO3 FNBP1L FOXJ2 FOXJ3 FOXO1 FPR2 FPR3 FRY FRZB FSTL3 FTH1 FUCA1 FXYD1 FYN GAB2 GAB4 GABARAP GABARAPL1 GABARAPL3 GABBR1 GABRP GADD45A GALE GALK1
GAP43 GARRE1 GAS7 GCGR GCH1 GDPD5 GET1 GFRA3 GGT5 GLG1 GLMN GLRB GLS GMFG GNAI1 GNAO1 GNAZ GNB1 GNB2 GNG12 GOLGA1 GPC3 GPNMB GPR162 GPR183
GPSM3 GPX3 GRB10 GRIA2 GRN GSN GSTM3 GUCA1A GUCA1ANB-GUCA1A GUCY1B1 HAGH HBP1 HCK HCLS1 HCRT HEXIM1 HIPK1 HIVEP2 HLA-DMA HLA-DMB HLA-DQA1 HLA-DQA2 HLA-DQB1 HLA-DQB2 HLA-DRA
HLA-DRB1 HLA-DRB3 HLA-DRB4 HLA-DRB5 HMGCL HMGN2 HMX1 HOXC4 HSPA12A HSPA1L HSPA2 HSPB1 ICAM1 ICMT IFI30 IFITM2 IFITM3 IFNAR1 IFNGR1 IGFBP5 IGFBP7 IGSF3 IL10RA IL18 IL23A
IL27RA IL2RG IL6ST IL7 IL7R INPP1 INPP5D INPP5K INSIG1 IPO13 IQGAP1 ISCU ITGA3 ITGA7 ITGA8 ITGB2 ITK ITM2B ITPKB JADE2 JAG1 JAK1 JUN JUP KAT7
KCNAB2 KCNB1 KCNG1 KCNK3 KCTD12 KCTD2 KCTD7 KIAA0319 KIAA0513 KIF13B KIF1B KIF3C KIF5A KIF5C KIFAP3 KLF6 KLHDC10 L1CAM LAIR1 LAIR2 LAMA4 LAMTOR5 LAPTM5 LARGE1 LASP1
LCP1 LCP2 LEPROT LGALS2 LHFPL2 LMNA LPCAT4 LPL LPXN LRRC41 LRRC42 LRRN3 LSP1 LST1 LTB LY86 LYST LYZ LZTR1 MACF1 MAD1L1 MAP1A MAP1LC3B MAP1LC3B2 MAP2K4
MAP3K12 MAP3K5 MAP7 MAPK11 MAPK3 MAPK7 MAPK8IP1 MAPK8IP3 MAPRE2 MAPRE3 MAPT MARCHF2 MARCKSL1 MAST2 MATCAP2 MCF2L ME1 MED8 MEIS1 MEIS2 MEOX1 MERTK MEST MFN2 MIA
MICA MICB MINAR1 MINK1 MKNK1 MKRN1 MKRN4P MMD MMP15 MMP9 MOXD1 MPP2 MPP3 MRTFA MSC MSL1 MTMR3 MTOR MTSS1 MXRA7 MYCL MYCLP1 MYH11 MYLK MYO1D
MYO5A N4BP2L1 NACAD NADK NAV3 NCALD NCF4 NCKAP1 NCKAP1L NCSTN NDEL1 NDRG1 NDRG4 NDUFA6 NEBL NECAP1 NECTIN3 NEK7 NEURL1 NFE2L2 NFKBIA NFKBIE NFYC NGFR NINJ1
NMI NNAT NOTCH3 NPC2 NPFF NQO2 NR3C1 NRCAM NRDC NRG1 NRXN2 NSF NTRK1 NUAK1 OGDH OLFM1 OLFML2A OPTN OS9 OSBPL3 OSTF1 P2RY14 P4HA2 PAFAH1B1 PALM
PARK7 PCBP3 PCGF2 PCSK1 PCYT2 PDE4DIP PDE6D PDK2 PDLIM5 PEA15 PEPD PEX14 PGAP4 PHC2 PHF1 PHLDB1 PIK3R1 PINK1 PIP4K2B PITPNM1 PJA2 PKIA PLA2G7 PLAT PLCB3
PLCH2 PLCL1 PLD3 PLEC PLEK PLEKHM1 PLEKHM2 PLEKHO2 PLOD1 PLP2 PLPPR4 PLXNC1 PMM1 PMP22 PNMA2 PNMT PNRC1 POLD4 POR POU4F2 PPFIBP2 PPIE PPL PPP1R13B PPP1R15A
PPP1R1A PPP1R8 PPP2R5B PPP3CB PPP3CC PPP6R2 PPT1 PRDM2 PRKACB PRKAR2B PRKCB PRKCD PRKCZ PRMT2 PROX1 PRPH PRPSAP1 PRUNE2 PSAP PSD PSMB2 PSMB8 PSMD5 PSME2 PTGDS
PTGER3 PTGER4 PTN PTP4A2 PTPN12 PTPN18 PTPN6 PTPRA PTPRC PTPRD PTPRF PTPRH PTPRM PTPRN PTPRN2 PTPRZ1 PUM1 PYGB QPCT R3HCC1 RAB14 RAB22A RAB3B RAB40A RAB40AL
RAB40B RAB5B RAB5C RAB6A RAB6B RAB6C RAB6D RABAC1 RABGAP1L RABL3 RAC2 RAC3 RALGAPA1 RALGPS1 RAMP3 RAP1B RAP1BL RAP1GAP2 RASSF2 RCAN1 RCAN2 REEP1 REEP2 REEP5 RELB
RER1 RERE REV3L RFK RFTN1 RGL1 RGL2 RGS1 RGS19 RGS2 RGS3 RGS5 RGS7 RGS9 RHOC RHOH RHOQ RIMS3 RIN2 RIPOR2 RNASE6 RND2 RND3 RNF103 RNF11
RNF14 RNF19B RPA2 RPS6KA1 RRAS RSBN1 RSRP1 RSU1 RUNDC3A RUNX3 RUSC1 RWDD3 RYR2 S100A13 SAMD14 SAMD4A SARM1 SASH3 SCG2 SCN2A SCP2 SCRG1 SDC2 SDC3 SDCBP
SDHB SECTM1 SELENOP SELL SELPLG SERINC1 SERINC3 SERPINA1 SERPINA5 SERPINB1 SERPINB6 SERPINB8 SERPINE2 SEZ6L SFRP1 SFXN3 SGK1 SGSM2 SH3GLB1 SHOC2 SHOX2 SIK1 SLA SLC16A3 SLC18A1
SLC18A2 SLC29A1 SLC30A1 SLC31A2 SLC46A3 SLC6A2 SLC7A7 SLC9A6 SLCO2B1 SLCO3A1 SMARCD3 SMG6 SNAP25 SNAP91 SNPH SNRNP40 SNTA1 SNX3 SORBS2 SOS2 SOX15 SOX4 SPINT2 SPOCK1 SPOCK2
SPTAN1 SQSTM1 SRGAP3 SRSF4 STAB1 STARD13 STAT3 STK39 STMN2 STOML1 STX12 STX1A STX5 STX7 STXBP3 SUPT6H SUSD6 SV2A SV2B SVIL SYK SYN3 SYNGR1 SYNGR2 SYNGR3
SYNJ1 SYNM SYP SYPL1 SYT11 SYT2 SYT5 TACC1 TAF12 TAOK2 TAPBP TAX1BP1 TBC1D9 TBXAS1 TCF7 TCF7L2 TCTA TDRD7 TEK TFAP2B TG TGFBR2 TH THEMIS2 THRA
TLE1 TLE4 TLE5 TLN2 TLR2 TM2D1 TMCC1 TMED5 TMEM47 TMEM59 TMOD1 TMSB4X TMX4 TNC TNFAIP1 TNFAIP3 TNFAIP8 TNFRSF1B TOM1 TOM1L1 TPM1 TRAF1 TRAK2 TRAPPC3 TRIM2
TRIM26 TRIM3 TSC2 TSPOAP1 TTC39A TUBA1A TUBB2A TUBB3 TUBB4B TUT4 TXLNA TXNIP TYROBP UBE2H UBE4B UBR4 UPP1 UROD USP12 USP24 UTRN VAMP2 VAMP3 VAMP8 VAT1
VCAM1 VIM VPS13D VPS39 VPS45 VSNL1 VSTM4 WBP1L WBP2 WDR37 WDR47 WDR7 WDTC1 WFS1 WIPF2 WNT4 WSCD1 WTAP XK YIPF1 YWHAH YWHAZ ZBTB16 ZBTB20 ZBTB48
ZFP36 ZFP36L1 ZFP36L2 ZFYVE9 ZHX2 ZMYM4 ZMYND11 ZMYND8 ZNF365 ZNF423
